Disease: adrenal gland hyperfunction
Species: Rattus norvegicus
Database: Rat Genome Database disease ontology annotations
Description: Excess production of ADRENAL CORTEX HORMONES such as ALDOSTERONE; HYDROCORTISONE; DEHYDROEPIANDROSTERONE; and/or ANDROSTENEDIONE. Hyperadrenal syndromes include CUSHING SYNDROME; HYPERALDOSTERONISM; and VIRILISM.
Identifier: DOID:3947
Synonyms: adrenocortical hyperfunction; Hyperadrenalism; Hyperadrenocorticism; hypercorticism; hypercortisolism
Parent terms: is a adrenal cortex disease
Child terms with annotated genes: apparent mineralocorticoid excess syndrome (2); primary hyperaldosteronism (30); Cushing Syndrome (10)
Evidence codes: ISO sequence orthology

Genes annotated directly (1):
- Gnas (GNAS complex locus): ISO from ClinVar PMID:11784876

Further genes annotated to more specific terms (35):
Prkacb, Cacna1d, Cybb, Kdm1a, Atp2b3, Hbb-bs, Satb1, Clcnkb, Hsd11b2, Cyp11b2, Gabra6, Bsnd, Gcgr, Avpr1b, Casr, Crh, Slc12a3, Armc5, Ren, Maged2, Prkar1a, Kcnj5, Clcn2, Clcnka, Cyp11b3,
Kcnj1, Cftr, Pomc, Slc12a1, Cyp11b1, Drd2, Nr3c1, Cacna1h, Atp1a1, Serpina1
